negative regulation of attachment of mitotic spindle microtubules to kinetochore
Mus musculus, Gene Ontology annotations

Any process that stops, prevents or reduces the frequency, rate or extent of attachment of spindle microtubules to kinetochore involved in mitotic sister chromatid segregation.

Identifier: GO:1902424
Synonyms: down regulation of attachment of spindle microtubules to kinetochore involved in mitosis; down regulation of attachment of spindle microtubules to kinetochore involved in mitotic sister chromatid segregation; down regulation of attachment of spindle microtubules to mitotic chromosome; down-regulation of attachment of spindle microtubules to kinetochore involved in mitosis; down-regulation of attachment of spindle microtubules to kinetochore involved in mitotic sister chromatid segregation; down-regulation of attachment of spindle microtubules to mitotic chromosome
Parent terms: is a negative regulation of attachment of spindle microtubules to kinetochore; is a regulation of attachment of mitotic spindle microtubules to kinetochore
Regulates: negatively regulates attachment of mitotic spindle microtubules to kinetochore
Aspect: biological process
Evidence codes: ISO sequence orthology

Genes annotated directly (1):
- Sirt1 (sirtuin 1): involved in, ISO
